telomere maintenance via semi-conservative replication
Canis lupus familiaris, Gene Ontology annotations

The process in which telomeric DNA is synthesized semi-conservatively by the conventional replication machinery and telomeric accessory factors as part of cell cycle DNA replication.

Identifier: GO:0032201
Parent terms: is a telomere maintenance; is a cell cycle process; part of nuclear DNA replication
Child terms with annotated genes: mitotic telomere maintenance via semi-conservative replication (2)
Aspect: biological process
Evidence codes: IEA electronic annotation

Genes annotated directly (2):
- UPF1 (UPF1 RNA helicase and ATPase): involved in, IEA
- DNA2 (DNA replication helicase/nuclease 2): involved in, IEA

Further genes annotated to more specific terms (1):
- PCNA (proliferating cell nuclear antigen)
